GO term: negative regulation of nucleotide-binding oligomerization domain containing 1 signaling pathway
Species: Mus musculus
Database: Gene Ontology annotations
Description: Any process that stops, prevents, or reduces the frequency, rate, or extent of the nucleotide-binding oligomerization domain containing 1 (NOD1) pathway.
Identifier: GO:0070429
Synonyms: negative regulation of NOD1 signaling pathway; negative regulation of nucleotide-binding oligomerization domain containing 1 signalling pathway
Parent terms: is a negative regulation of nucleotide-binding domain, leucine rich repeat containing receptor signaling pathway; is a regulation of nucleotide-binding oligomerization domain containing 1 signaling pathway
Regulates: negatively regulates nucleotide-binding oligomerization domain containing 1 signaling pathway
Aspect: biological process
Evidence codes: IMP mutant phenotype

Genes annotated directly (1):
- Tnfaip3 (tumor necrosis factor, alpha-induced protein 3): involved in, IMP PMID:18342009
